# negative regulation of calcium ion transport into cytosol

Organism: Homo sapiens
Source: Gene Ontology annotations
Aspect: biological process
Evidence codes: IDA direct assay; TAS traceable author statement

Any process that decreases the rate of the directed movement of calcium ions into the cytosol of a cell. The cytosol is that part of the cytoplasm that does not contain membranous or particulate subcellular components.

Genes annotated directly (4):
- CALCA (calcitonin related polypeptide alpha): involved in, IDA PMID:16014619
- EPO (erythropoietin): involved in, IDA (occurs in erythrocyte) PMID:14569084
- NOS1 (nitric oxide synthase 1): involved in, TAS PMID:17568574
- TMBIM6 (transmembrane BAX inhibitor motif containing 6): acts upstream of or within, IDA PMID:26582200

Identifier: GO:0010523
Parent terms: is a regulation of calcium ion transport into cytosol; is a negative regulation of cytosolic calcium ion concentration; is a negative regulation of calcium ion transmembrane transport
Regulates: negatively regulates calcium ion transport into cytosol
